GO term: sphingomyelin biosynthetic process
Species: Macaca mulatta
Database: Gene Ontology annotations
Description: The chemical reactions and pathways resulting in the formation of sphingomyelin, N-acyl-4-sphingenyl-1-O-phosphorylcholine.
Identifier: GO:0006686
Synonyms: sphingomyelin anabolism; sphingomyelin biosynthesis; sphingomyelin formation; sphingomyelin synthesis
Parent terms: is a sphingomyelin metabolic process; is a phospholipid biosynthetic process; is a sphingolipid biosynthetic process
Aspect: biological process
Evidence codes: IBA biological aspect of ancestor; IEA electronic annotation

Genes annotated directly (2):
- SGMS2 (sphingomyelin synthase 2): involved in, IBA; IEA
- SGMS1 (sphingomyelin synthase 1): involved in, IBA; IEA

Genes annotated directly: involved in, IEA (11):
ABCA8, CERS1, CERS4, CERT1, DEGS1, KDSR, OSBP, SPTLC1, SPTLC2, SPTSSA, VAPA
